# TG(20:1(11Z)/20:2n6/20:1(11Z))

Organism: Homo sapiens
Source: Harmonizome dataset HMDB Metabolites of Enzymes
Set type: metabolite
Association: protein-metabolite associations by manual literature curation
Measurement: association by literature curation

Genes (34):
- CETP (cholesteryl ester transfer protein)
- LIPA (lipase A, lysosomal acid type)
- CES1 (carboxylesterase 1)
- APOE (apolipoprotein E)
- MOGAT3 (monoacylglycerol O-acyltransferase 3)
- LIPC (lipase C, hepatic type)
- APOC3 (apolipoprotein C3)
- MOGAT1 (monoacylglycerol O-acyltransferase 1)
- APOB (apolipoprotein B)
- CPT2 (carnitine palmitoyltransferase 2)
- APOA1 (apolipoprotein A1)
- SLC27A1 (solute carrier family 27 member 1)
- CPT1A (carnitine palmitoyltransferase 1A)
- LIPF (lipase F, gastric type)
- PNLIP (pancreatic lipase)
- PNLIPRP2 (pancreatic lipase related protein 2 (gene/pseudogene))
- PNPLA4 (patatin like domain 4, phospholipase and triacylglycerol lipase)
- PNLIPRP1 (pancreatic lipase related protein 1)
- APOA4 (apolipoprotein A4)
- MTTP (microsomal triglyceride transfer protein)
- LPL (lipoprotein lipase)
- PNPLA3 (patatin like domain 3, 1-acylglycerol-3-phosphate O-acyltransferase)
- APOA5 (apolipoprotein A5)
- CEL (carboxyl ester lipase)
- MGLL (monoglyceride lipase)
- P4HB (prolyl 4-hydroxylase subunit beta)
- LIPG (lipase G, endothelial type)
- DGAT1 (diacylglycerol O-acyltransferase 1)
- DGAT2 (diacylglycerol O-acyltransferase 2)
- CPT1B (carnitine palmitoyltransferase 1B)
- LIPE (lipase E, hormone sensitive type)
- MOGAT2 (monoacylglycerol O-acyltransferase 2)
- CD36 (CD36 molecule (CD36 blood group))
- PLB1 (phospholipase B1)

Link: http://www.hmdb.ca/metabolites/HMDB50623
